T-lymphocyte immunodeficiency
Homo sapiens, DisGeNET, all sources

UMLS: C1274233
Class: Disease or Syndrome

Score below 0.1, mostly text-mined (15):
- SMARCAL1 (SNF2 related chromatin remodeling annealing helicase 1)
- ADA (adenosine deaminase)
- CD3E (CD3 epsilon subunit of T-cell receptor complex)
- LRRC32 (leucine rich repeat containing 32)
- IL2RA (interleukin 2 receptor subunit alpha)
- ISG20 (interferon stimulated exonuclease gene 20)
- LBR (lamin B receptor)
- MST1 (macrophage stimulating 1)
- PNP (purine nucleoside phosphorylase)
- POLD1 (DNA polymerase delta 1, catalytic subunit)
- RAG1 (recombination activating 1)
- RMRP (RNA component of mitochondrial RNA processing endoribonuclease)
- SIPA1 (signal-induced proliferation-associated 1)
- ZAP70 (zeta chain of T cell receptor associated protein kinase 70)
- SFTPA1 (surfactant protein A1)
